# SAXITOXIN

Organism: Homo sapiens
Source: DSigDB
Evidence: text mining of abstracts

Genes named with it (2):
- ST8SIA2 (ST8 alpha-N-acetyl-neuraminide alpha-2,8-sialyltransferase 2): PMID 21339005, 21919349, 21049989, 19622366, 21376072, 23830441
- TRIP10 (thyroid hormone receptor interactor 10): PMID 21556170, 22833794, 22057254, 24060374, 24031789, 21376073
